Organism: Rattus norvegicus
Source: Rat Genome Database disease ontology annotations
Evidence codes: ISO sequence orthology

Genes annotated directly (1):
- Nras (NRAS proto-oncogene, GTPase): ISO from ClinVar PMID:10821536

Disease: spitzoid melanoma
A skin melanoma that is characterized by asymmetric shape, diameter greater than 1 cm, a lesion with a deep invasive component, and a high degree of cytologic atypia.
Identifier: DOID:0070326
Synonyms: atypical spitz nevus
Parent terms: is a skin melanoma
